Regulon: AT2G20110 binding targets (part 2 of 3)
Species: Arabidopsis thaliana
Database: Plant Cistrome DAP-seq (O'Malley et al. 2016)
Family: CPP
GEO sample: GSM1925272
Assay: DAP-seq on PCR-amplified, unmethylated leaf genomic DNA
Peaks: 23996
Target rule: peak summit from 1,000 bp upstream to 200 bp downstream of the gene start

Genes with a peak near their start, continued:
AT1G29950, AT4G33370, AT1G77940, AT1G01910, AT5G40450, AT2G26440, AT4G20320, RAPTOR1, AT1G02360, OBP4, AT5G20885, AT3G26445, AT1G47380, FMO GS-OX2, RABA2D, ENODL4, AT1G21864, TPS21, AT3G05858, AT3G13686, AT1G65810, CPSRP54, AT1G28740, MTO1, AT1G08180,
AT5G24240, AT4G14368, ATXR2, THIC, AT2G31290, ABIL2, AT2G18150, AT5G39840, AT3G58570, AT4G38070, LSMT-L, AT1G55160, AT1G19500, LSH7, AT5G47250, SCRL4, AT3G26240, ALPHA-VPE, AT1G09060, AT5G52975, AT4G18650, AT2G22941, RTL1, GA20OX1, SK32,
AT4G12900, AT3G60650, AT1G13510, AT5G37590, FRU, AT5G37474, AT3G60440, AT5G04380, AT1G54740, AT2G19010, AT2G16405, AT3G13370, AT3G60961, AT2G43800, APG7, MSL6, AT2G36571, AT3G44370, AT5G54340, AT1G26235, GS2, AT5G17340, AT2G38330, AT3G24020, sks4,
RALFL34, PBRP, AT4G18590, AT5G62150, ALDH11A3, RALFL5, AT5G28630, AT5G42960, AT5G51970, AT1G09170, AT5G32470, AT2G25190, AT5G61445, AT4G14819, AT5G58720, AT1G76120, AT3G49020, RTE1, CPN60A, PSS1, MYB0, PROPEP3, CYP705A12, AUG1, AT4G11930,
IQD28, AT3G05250, AT5G60800, AT3G54570, AT4G28397, AT2G18200, AT1G02952, AT5G03580, PFI, CYP96A14P, SESA2, EMB2745, ACP2, RLP45, BFN1, VIP2, ALDH12A1, AT4G10530, UNE17, AT2G27830, ALY1, GPX8, IP5PI, AT5G28720, AT2G38240,
AT1G53400, AT1G54650, AT1G09460, SGR4, DAR3, AT5G45000, RLK, UGT72E2, AT1G28630, AT5G50370, AT5G41550, AT1G17820, AT5G60142, AT5G35430, TBL16, AT1G15740, AT5G28920, MAKR2, AT1G74770, AT1G36940, AT1G55550, RUG3, VPS26A, CBL2, RK3,
AGL95, AT3G50990, BASL, AT5G07160, AT5G12310, AT3G27150, FLA21, AT4G29654, AT1G63960, AT1G51430, NARA5, AT4G01350, DOGT1, AT5G41310, AT3G57890, VSR3, AT2G15960, AT1G60750, AT5G05240, AT2G38695, MPPalpha, AT1G50920, CYP96A4, AT5G63145, ULT1,
FDM4, PCN, PS2, AT1G62935, AT5G57820, PCR11, AT1G79190, RBCS1A, CID10, AT3G28640, ABCC9, AT3G17490, AT3G05110, AT1G67900, AT4G37280, AT3G59670, AT4G27885, AT3G46860, AT1G63950, AT3G07900, AT1G26430, AT5G65360, AT4G19500, AT1G33530, AT5G35530,
AT2G28410, AT1G59570, AT2G22930, AT5G45450, AT4G15775, AT5G42290, AT5G19090, AT5G52050, AT4G08260, AT4G31620, bZIP1, emb1796, COR15A, AT3G18060, AT3G23145, AT4G07825, MYB108, AT5G52700, FAAH, EIF4E, ALDH6B2, PNG1, AT1G54775, AT3G28780, AT3G61840,
MSL10, CIPK2, ZW18, AT5G62370, AT4G37510, ATCSLA15, VIM5, GPDHp, AT1G57730, STOP1, EIF4B2, AT1G48610, AT4G15930, AT2G16290, SAPX, GAUT1, AT1G26470, PUM3, SPPL4, AT4G38560, AT5G46060, Hop3, AT3G59240, PS1, SERAT2;2,
CRF11, AT5G01225, MIR397a, AT1G67330, AT1G48230, AT3G51070, AT3G51644, AT2G11851, PCL1, AT1G42525, CBP20, GGT1, AT5G08050, AT1G23650, GA2OX7, AT1G64470, AT1G48080, OSM34, AT2G07290, AT3G15570, ASG5, AT1G23500, AT1G50954, AT4G11750, AT2G22880,
AT2G14835, AT1G36380, AT2G23985, MKK9, AT2G39540, AT1G07190, AT3G17265, AT1G22980, ATSYTF, AT5G50420, SCRL12, SCRL22, AT1G47970, SNL2, GT-1, AT1G80140, AT3G04700, AT1G78060, BSK10, AT4G11860, AT2G16460, AT1G74990, AT4G02900, AT1G68110, CBL3,
RECQ4B, EMB1075, AT3G60860, AT5G06750, AT5G41120, AT3G51940, AT1G04900, CYP71A25, EMB1135, GSL05, AT1G03760, CAM6, AT3G50520, LIG1, ICR1, LHY, AT1G53265, AT1G80500, GYRB3, AT2G47350, AT4G03570, AT1G27890, TED6, AT1G47680, AT5G20050,
MEF19, TAS1B, AT4G18840, GAS41, ECI1, ATL1F, XBAT35, UBP10, TPX2, AT1G56460, KING1, GH3.4, bZIP44, AT1G10610, AT1G76660, AT1G67680, AT4G18250, KT2/3, AT1G21810, OGG1, AT1G09245, AT5G03590, AT2G03390, MSRA5, SUVH3,
AT5G51410, AT5G25340, MIR157c, AT1G10800, AT1G68945, AT1G47830, Phox2, AT4G28020, AT1G48100, MYB10, NIP2, AT4G31196, AT2G29060, AT1G03710, AT4G11170, AT4G26060, AT1G52450, AT4G09750, HISN6B, CYP705A8, AT3G09620, AT2G45320, DREB2B, PRMT1A, RLP22,
AT1G42440, AT2G38690, AT5G39570, AT5G47700, AT3G48208, PRL1, AT5G18610, AT5G66590, PAO2, AT4G17900, AT5G25000, AT1G10865, CYCP1;1, AT1G02260, AT3G58330, AT1G49952, AT4G19400, SCRL14, AT4G24100, AT1G68862, AT1G33100, AT5G64420, AT3G12775, AT1G13360, MSS3,
RPL21C, SC3, RHD6, FRS6, CYP71B19, RTFL22, AT2G15440, AT5G33898, CAB3, SKS6, ANTR2, MRLK, DMP1, AT5G37690, AT3G62907, ULP1D, ACOS5, MIR159c, AT1G08910, UBQ8, AT5G20450, RECQSIM, AT5G07430, AT4G32370, AT5G56590,
PSBY, LTPG2, SAR1B, AT3G13120, GSTF8, AT2G24700, CRF4, AT4G17240, GRP9, NUP155, AT4G11230, AT5G17360, LRB3, BSK1, UGT71B6, AUG3, AIL7, AT2G15690, AT3G42780, AT5G37380, AT5G06660, AT3G61660, AT1G54400, AT5G43755, AT3G15710,
AT4G12917, AT3G45965, AT2G30300, BGLU12, AT5G05050, CYP90D1, AT1G44820, PMSR3, AT4G22000, AT5G28050, RCAR3, AT3G43470, HTA10, AT4G39360, EIF4B1, ATCHX13, AT5G63700, AT2G40560, AT5G04500, AT3G47910, AT3G49160, AT1G67325, AT4G09890, AHL19, AT5G44572,
AT5G53610, AT1G59550, CYP81K2, AT1G61460, AT5G39920, AT1G12411, AT1G59860, DFO, SMC3, AT4G24025, AT4G14370, CLS, AT5G39730, FAR1, SBP1, AT5G49530, AT1G61750, MYB3R-3, AT4G01925, AT1G77880, APRR4, CYCD2;1, GATA7, RTFL7, AT5G01860,
BT2, BRL2, AT3G50150, RALFL2, AT4G20000, MYB20, AT5G62623, AT3G03272, PAP11, NTF2A, AT5G36000, AT4G34600, AT1G69790, AT5G37530, LACS9, CYP5, AT5G48460, AT5G35930, AT1G05380, PANK1, ABO3, DMR6, AT2G01580, CP5, AT2G33760,
AT1G63840, AT5G43420, EXO70E2, SMU1, AT5G67620, AT2G25305, SCRL9, WOX8, GSTU20, PG1, AT1G34570, AT3G02160, CPK13, AT1G49150, AT1G29270, BAP2, NOA1, MYB89, AT4G21500, SWEET7, ACS2, WRKY4, AT5G47928, AT4G03728, AT3G22070,
RBOHB, AT1G15385, AT5G52130, AT4G11000, AT2G24530, AT2G24240, LACS4, CRF12, DUO1, AT3G57072, AT3G49980, BCAT3, AT5G65600, SYP121, ADA2B, Iqd4, CDPK9, AT3G58270, IQD26, AT1G62225, AT2G46630, GPT2, AT1G11540, AT2G20721, LTP3,
MAPKKK5, SUC8, IWS1, AT3G15480, FRO4, AT4G18395, AT2G22440, AT3G54630, AT4G31895, GSTU26, AT2G34910, AT3G24508, PGR5-LIKE A, IDL2, SP1L5, AT5G01910, AT3G18470, AT2G17787, AT3G12340, HCAR, AT3G27640, GALK, AT3G59370, GATA1, AT3G04170,
AT1G56620, AT4G00870, PIS1, AT3G46210, AT3G60850, PGSIP7, AT2G39850, AT5G40960, AT3G23390, UBA1, AT4G32240, CML11, AT3G13650, GAUT14, AT3G50910, XTH17, AT2G23840, AT5G37480, HSD2, DIR5, AT1G77330, CRT1b, AT1G56630, GONST1, AT1G36150,
AT4G30030, AT3G59480, AT5G49000, AT3G54790, AT4G14200, AT3G23320, SYP71, SYP41, VPS24.2, ESD4, AT1G19190, TTL1, AT3G58580, AT1G49800, RAV2, AT5G61820, AT1G35516, PMR5, CYP72A14, U4.2, LCR44, AGL48, AT5G63940, EXPA23, AT2G19146,
3xHMG-box1, AT4G13180, TSBtype2, AT1G24610, PAF1, PBC1, AT2G26240, PRE5, AT5G22140, FdC1, GSTU1, AGAL2, AT1G77750, EME1B, KNAT4, AT2G18670, MOB1-like, AT5G14370, SRF6, AT3G54800, AT5G12323, AT1G60110, AT4G08025, AT1G13608, AT3G57157,
AT5G42000, AT3G27390, AT5G11310, AT2G29800, AT4G39760, ARF13, CYSD1, AT4G36000, AT2G20690, IDD5, CPL3, AT2G25310, AT1G74450, AT2G31902, AT1G70400, SDG21, FER3, LAX2, ABCI10, MAK10, AT5G64341, PDAT, AT2G37580, CB5-E, FC1,
NRT2.2, AT4G10060, AT3G61410, RPA70D, AT5G21100, AT2G03930, PUB45, AT1G24130, AT5G37473, AT1G27070, RGF4, AT1G51300, RFNR1, BZO2H3, AT5G19340, ELF8, AT2G16240, ATSYP24, AT5G44590, AT1G28810, FIP2, AAP3, RFR1, AT3G19520, CPK23,
AT5G04160, AT1G49470, HTA12, AT4G32700, AT3G23450, AT2G23160, ASL5, MIR319b, AT4G08176, AT2G38510, AT3G55920, AT2G47320, LUP1, AT2G36410, AT3G03510, IAA31, AT1G34560, UGT73D1, SEH, ROPGEF3, AT1G21930, AT3G60800, AT2G24615, MEE31, AT5G19300,
RBL13, NAC103, AT3G54680, AT2G19210, AT3G25670, LCR57, PES1, AT5G55290, NF-YB3, CLC2, AT2G28510, AT1G56400, AT2G04100, AT5G16870, AT5G33393, ARV1, AT4G34760, AT1G19830, J11, AT5G41650, ACBP5, AT3G52990, OTP85, TBL26, ACLA-2,
UBQ13, AT2G03280, AT4G10200, AT1G21070, AGL80, AT3G30300, NUP1, AT1G70770, RPN8A, AT1G12850, AT5G13430, AT4G19750, AT1G21050, PHT4;3, A/N-InvB, AT3G45630, AT3G29305, CRK10, AT5G42310, MIR162a, AT4G01455, SYP32, AT2G03740, AT3G03770, CYP94B3,
AT3G61723, APO1, AT4G18815, IRX1, AT5G23820, AT4G05170, AT3G12040, AT5G08360, MUB6, AT4G33400, NOGC1, GC6, AT1G80430, AT2G15327, AT1G29120, AT3G19480, AT5G41450, AT1G32460, AT4G34920, JLO, ARA-2, ATERDJ2A, SUB1, PGM2, AT4G32090,
AT2G18530, AT5G49152, AT1G09260, AT1G66260, AT1G02750, AT5G65760, CHUP1, AT5G11370, LCR19, AT5G39560, PUM10, CASP1, AT1G33370, AT1G72950, AT3G22100, OLEO2, AT5G37790, CLE43, AT2G42330, FIE, AT5G42320, AT4G20830, AT3G48400, AT3G01870, SCO1,
AT4G15790, AT4G25740, AT2G29020, AT4G36460, AT5G49900, AT4G16750, AT1G77610, AT5G65660, LDOX, AT3G10990, AT1G15790, AT3G29310, AT2G17740, GLL22, NCED4, AT5G54215, cICDH, EHD2, AT1G76480, AT1G66210, AT1G04445, AT1G16750, GSTL1, PAD3, AT2G27180,
AT2G14290, SCPL15, UGT71D1, AT3G01260, AT5G44500, TOM2A, EMB3131, LAP2, AT1G17960, AT4G39050, GI, AT5G03360, AT4G04880, AT5G51560, LINC3, AT4G12540, AT1G13640, AT1G35490, AT5G04550, AT2G19000, UBP3, MEE56, NPSN11, AT4G22320, AT4G32860,
AT5G44350, EMB1241, HSFA6A, AT3G62970, AT3G13010, AT4G16150, AT2G01610, AT2G43240, RUB3, AT5G44345, AT5G66950, SPP1, AT4G04460, VPS41, AT1G02870, SMP1, AT5G67265, AT3G45245, AT1G20060, XTH11, AT5G44495, AT2G45750, AT4G32020, AT2G42350, ATSPO11-1,
AT1G17340, AT1G01260, ROC7, AT2G24693, AT2G14045, B120, AT1G24062, AT2G01990, AT1G76955, AT5G67000, YSL7, AT1G10530, DRD1, AT1G75295, AT1G76610, ESR1, SCO3, AT4G09810, AT3G06610, AT3G59660, TRM30, EDA39, Cand2, LOG1, AT2G07360,
SCPL43, AT5G40860, AT1G75388, AT3G54880, AT3G16220, AT4G24170, AT1G09150, AT2G13547, AT1G23240, Tudor2, AT3G22180, AT2G18969, PAI2, MIR169l, BRM, VPS46.2, AT5G52540, CRCK3, AT3G20490, AT5G61660, ALAAT2, AT3G52730, AT3G27700, LSH3, AT2G42270,
SK4, AT4G33985, nPAP, AT3G11825, AT1G31500, GLX2-4, EXT10, AT3G58730, AT4G09630, AT3G62336, MAF3, MORF4, SUC2, CCP1, AT3G26930, AT2G35615, AT5G26640, SK8, AT5G53410, AT1G53430, AGO5, AT2G27140, AT3G44091, CYP76C1, MCCA,
PUP14, AT4G14190, AT5G65380, CDEF1, AT4G02870, AT2G37440, RR3, HIRA, AT5G21960, AT5G64650, WRKY11, AT3G18670, AT5G42330, AT2G30120, ABCC7, AT3G20800, MIR169i, RR22, AT3G08820, AT3G53140, NADP-ME3, AT4G04957, LHT1, AT5G14980, ICK3,
AT5G28615, MDAR4, GDPD2, AT3G27900, AT3G09040, AT3G48220, ANX1, AT3G23040, CBL9, WVD2, AT4G18150, AT4G09090, AT2G14285, GCR1, PIF4, LHCB3, VEL1, TZP, AT3G17620, AT1G53260, GATA17, AT2G42450, KEA3, EDS16, AT5G62710,
AT2G47090, AT2G15610, AT2G21130, AT5G16700, AT1G66530, AT5G16170, AT2G47640, AT3G45080, AT5G10946, LCR45, AT2G31040, LOG2, AT1G34770, AT4G09100, AT3G27415, AT3G08930, AT2G36550, AT4G22960, AT3G04760, HOS10, AT5G48240, NUB, AT5G03810, AT4G12790, RBP47C',
AT4G37530, DEG7, AT3G21120, GID1B, HINT 2, AT3G25810, DREB2A, FZL, SAP130a, EMB2754, AT2G02510, LCR52, AT3G45242, AT3G56460, AT2G02050, SOL1, AT1G43980, PGL5, BAT5, AT4G35150, AT3G24730, UVH3, AT5G61100, SC35, EIF2,
PAN, XTH33, AT1G50670, AT3G29970, PMSR1, NMT1, AT5G06830, AT1G53620, AT1G70050, STE1, AT4G20980, AT5G03350, AT1G54540, AT1G50280, NPSN13, AT3G28790, TPS5, MDO1, AT5G07850, AT4G02930, AT1G77600, AT5G52070, AT2G23970, AT2G30100, AT2G12875,
AT5G08650, AT5G47920, AT1G35510, DAYSLEEPER, EMB2795, UBP27, TMO6, AT2G19120, AT5G38240, VCL1, AT3G11720, AT3G27610, CRK1, AT2G34590, ZAT, AT5G37320, AT2G28620, AT2G36700, AT4G34780, AT1G45231, AT5G21130, AT4G23460, AT5G10010, AT4G08406, AT3G25910,
MYB13, AT1G55840, PMT1, NTRA, MOR1, AT4G20100, AT4G39520, AT5G58412, VPS11, AT5G57070, AT1G62950, PGR7, AT3G07500, AT4G16045, AT5G43460, AT3G22090, SCRL8, AT1G60525, WCRKC2, WRKY33, AT5G06020, AT2G43120, AT5G12420, EMB3003, AT5G62800,
TCH4, AT5G09760, AT5G38750, AT1G32880, AT4G29100, AT4G03723, AT5G59070, AT1G10900, AT3G62500, AT2G10950, ABI3, AT1G28880, AT2G27080, AT4G33945, IKU2, AT4G10970, AT2G22610, AT4G17020, AT1G54320, FWA, AT2G25964, UGT84B1, AT4G10030, AT1G77150, PIP5K1,
AT1G61353, AT2G03240, AT5G58020, CSLD5, AT5G42740, AT1G63057, TUB7, AT3G58060, TPS02, BCAT-1, AT1G14580, AT2G22088, AT3G10815, BGAL15, AT5G22040, AT5G59060, AT5G45095, AT2G31370, CHX3, AT3G59250, FTA, ATBRXL2, PUP17, AT2G28780, AT1G65295,
MAG2, AT5G49400, WAVE2, AT2G20210, DGL, AT1G11200, AT4G28405, AtHB23, AT2G36200, AT2G12935, AT1G54095, AT1G12590, NUDT5, AT1G57860, NRAMP3, CCT1, AT5G46320, AT3G09550, AT3G12502, AT2G13542, AT1G26380, AT4G26310, AT2G05755, AT3G43740, LCR21,
OPT8, AT2G26520, AT3G61280, AT2G15555, GB2, AT1G77746, AT4G25940, AT2G20605, AT1G30700, AT1G14340, AT1G04280, AT5G23908, BXL1, AT2G22200, LEA3, KUP10, CYP706A5, KT2, AT5G39520, AT2G13665, HDG3, AT3G45070, AT2G44430, AT1G32970, TPD1,
AT1G60060, ZIP5, AGL86, AT2G22955, SYN3, AT3G26700, AT3G10585, AT3G59590, NPQ4, AT3G43750, CHL, AT2G13295, AT1G67760, UMAMIT4, AT4G21650, MIR171b, AT2G21570, PWD, AT4G30910, BRG3, ATM1, AT3G07530, MIR169a, bZIP42, AT3G24790,
GBSS1, AT1G64530, AT5G45850, WRKY47, AT5G12010, RABA3, CYP706A1, ATUBC2-1, FACT, AT1G58050, AT4G13760, AT5G42150, AT5G64590, AT3G58510, AT4G17440, AT5G50840, PIP5K2, AT2G01050, UDG4, GDPD5, AT1G33890, MYB68, AT1G78250, AT5G09995, AT1G32570,
AT5G65205, RR12, AT1G48090, AT2G17305, KCS18, EMB140, MRB1, TPR6, SMG7, TPS12, CLPP6, D-CDES, AT3G14205, AT1G80930, RAP2.9, AT3G52565, GLC, AT4G32350, AT3G57830, SUMO3, MAD1, AT5G14290, AT3G24614, RR21, AFH14,
GRP18, AT3G32047, AT3G26800, ALY4, AT2G22230, AT1G17200, FADA, UGT73B5, WPP1, AT4G11430, GLOX1, AT2G18690, PI-4KBETA1, AT2G18970, CYCA3;4, AT2G05600, AT5G38830, AT3G25840, AT4G00752, AT2G27389, UGT85A3, AT4G28420, WRKY2, AT5G05310, AT5G14130,
RALFL33, AT1G61660, AT5G24600, AT3G27110, AT4G15270, UBA 2, AT5G37170, GDU4, AT3G03280, AT3G02290, CYP81F4, AT2G15325, MIR165a, JAL31, TTN5, PHOS34, AT1G77270, AT2G45434, AT3G04270, AT4G35170, EFR, AT2G17110, AT1G66430, ABCG13, AT5G50890,
HB21, MIR169k, RPN12b, INT4, RTFL20, AT3G30247, WRKY53, SIP2, AT4G20860, AT5G35180, AT2G04690, ADF1, MBD02, MEE44, AT1G60670, PIRL9, TT5, AT3G48070, AT1G10140, AT1G50060, AT3G44755, AT3G09863, AT5G02730, AT4G28775, JAR1,
AT1G21160, ARGOS, PDX2, AT3G60420, AT5G66930, AOP1, AT5G42325, AT5G52760, AT3G43670, PSAT1, AT2G42990, MYB122, scpl35, AT5G18650, AT1G54820, SNL4, AT3G30320, LBD10, FBH2, AT5G06450, AT4G01328, AAP5, AT2G03937, AT1G33020, AT3G43490,
SOS4, AT3G55810, XT2, ERD2, MYB1, AT2G45360, ARABIDILLO-2, AT5G60940, AT4G34690, AT1G65000, AT3G19035, AT3G09010, AT5G02280, AT2G16660, ACD2, SAE2, PRB1, MMP, XSP1, AT5G63270, AT1G47765, AT1G53950, AT5G66670, AT5G42405, AT4G10630,
AT4G38640, AT5G27750, RALFL22, AT2G04930, AT1G61910, PAP6, AT4G11020, AGL29, AT2G33630, AT1G23750, AT3G15536, APRR6, AGL23, ML5, AT2G33490, CER4, AT3G11310, IAA29, AT5G46025, BIP3, EXO70E1, TRN2, AT3G25590, IAA9, AT3G60270,
AT5G52545, SKU5, AT5G45790, AT2G36580, AT5G37470, HIPP25, GSTU15, AT3G11350, FU, HVT1, AT4G32060, AT5G18460, ABCC12, AT2G06095, PLP8, BGLU27, LOL1, AT1G20940, TSB2, PES2, MLO12, MT3, AT5G20045, NTT1, CNGC16,
SRO4, LCR26, AT3G44783, SUVH7, AT5G54350, PUM15, AT3G50210, AT1G30870, AT3G19615, AT4G11940, AT4G01700, HAP8, WRKY61, AT3G23060, ACT7, AT1G17860, bHLH34, AT2G26860, AT3G22980, PHF1, AT1G75960, AT1G33490, WRKY72, AT1G17640, RD21B,
AT3G23190, AT5G19630, SPL4, AT2G29250, AT5G41580, QUA1, AT3G62460, Hsp70-2, AT4G07408, AT5G43150, AT2G20060, AT2G01820, AT3G55790, AGD8, AT3G22800, scpl48, AT4G26650, LAC2, CKS, AUG7, SGF29a, AT1G17490, PRA1.F4, AT1G62780, AT3G44713,
HY2, ATG10, AT3G27835, MEE47, UGT75B2, AT3G11380, CYP71B35, AT1G72240, EMB2083, ATG8G, AT3G42970, AT1G49020, SKP2A, ECT2, eEF-1Bb1, AT4G19720, BPC3, CSLD6, AT2G28010, AT5G46325, AT1G72860, AT5G60380, 4CL8, AT3G17225, SMT3,
AT1G19450, AT1G44080, CAM9, AT5G61590, AT3G13000, RRG, AT3G01313, AT5G26670, ZIF1, ABCB7, AT5G35695, AT4G30670, AT1G53190, IRE, AT1G36060, MEE51, AT4G03610, AT1G48590, U11/U12-31K, ESE2, AT3G58560, GRP-3, AT4G37175, AT4G02840, AT3G62560,
AT1G67210, CYP71A22, AT1G04770, AT3G57620, AT1G17330, AT1G50970, AT2G23680, XF1, AT1G29420, AT1G29220, AT5G63250, UBQ14, AT5G41800, GIL1, AT4G11870, VIIIA, AT-HF, HIS1-3, AT1G01920, AT2G26130, AT1G27120, AT4G26460, AT5G16350, AT3G28770, PPR40,
WRKY45, AT5G16140, AT4G11175, AT2G28625, AT2G16880, PTAC13, NIG, AT3G30390, AT4G38900, MYC2, MUB5, ATX1, AT2G40050, AT3G49450, AGAL1, AT1G28190, EID1, AT3G27510, AT5G17580, AT1G74320, AT2G09795, AT5G46850, AT1G54215, AT2G05050, WLIM1,
KCS11, AT2G24834, LCR4, AT1G11160, AT3G61290, AT5G34882, UGT78D2, AT3G29790, AT1G26240, TGA3, AHP1, MAF1, LCR23, AT2G14289, AT1G34095, AT1G10657, AT5G54980, AT1G16520, AT1G54680, AT5G59360, BGLU15, AT3G44150, ACS9, ABAP1, AT5G03510,
AT5G41908, BSL1, BGL2, AT1G55240, AT5G59845, AT2G26230, AT3G20300, NHL3, WRKY12, VHA-A1, AT5G63135, AT5G25400, YSL4, UMAMIT21, AT5G19950, BSMT1, AT2G25370, QRT1, XIE, CUE1, AT5G06755, AAP2, ABF4, OFP13, CRK,
AGL33, AT1G68670, ACT1, PDIL5-1, AT4G30470, AT4G33100, TET17, AT1G67820, UMAMIT41, AT3G50380, CMT3, PLDALPHA3, RIE1, AT3G42860, AT1G33950, AT1G10810, MYB93, AT4G25225, AT1G60900, AT3G55060, XRCC2, AT3G42870, AT2G27200, AT1G19430, VGDH2,
AT2G17723, AT2G16760, NAP57, DIN9, XTH10, UBC3, AT1G53980, AT1G28310, AT1G56530, AT1G14180, ABCI9, ALB4, AT3G58300, TUB4, GTG1, AT5G36240, AT4G26540, AT2G42975, AT3G10790, AT5G30490, GSA2, AT5G05820, AT3G27425, AT2G43600, AT1G25260,
MIR833a, AT2G20050, HCF109, TTA1, AT1G64150, AT1G22850, TET12, AT4G17150, AT5G60160, AT4G15120, PHV, AT1G12000, AT5G43930, AT1G49450, AT5G65370, AT1G50160, AT5G05365, AT1G08210, AT1G67530, RUP2, AT2G18010, AT4G18335, AT1G27240, DDF1, AT2G29620,
AT5G12920, AT3G52920, GAE2, AT1G08230, CDL1, AT3G23200, AT1G05440, AT1G52430, SK41, AT3G27809, AT5G51195, CAT6, AT2G19680, AT2G04235, RPP27, AT4G29548, AT3G24740, LOG8, DAZ2, AT5G63280, PSAE-1, PSRP3/1, AT5G60615, JAX1, emb2734,
ETC1, AT1G04350, AT5G39990, AT4G13150, AT4G13360, MUR3, AT5G26190, AT5G57565, AT2G05635, AT5G07842, ALDH10A8, AT2G31740, NAT7, AT3G25210, ABCA1, AT3G24210, AIM1, MIRO1, AT5G64550, AT2G18750, CYCA2;4, AT5G59990, AT5G37280, AT1G34300, AT5G22850,
J2, AT4G12060, AT1G08315, AT3G55960, AT5G43520, AT5G35680, BNQ3, RRC1, AT4G16100, AT2G03040, RAN3, PDE345, AT1G54950, AT5G22700, DL1, AT2G14830, AT2G07215, delta-ADR, MYB15, AT4G27890, MAP70-1, CLE20, EDA35, FZR2, LCR22,
AT5G18910, AT5G03850, ATG8D, NAC070, AT5G41630, LTI65, AT2G24617, NPY3, FSD2, DG1, AT2G20618, AT2G26500, AT1G48010, AT3G05130, AT3G25060, ABCG19, FMO, AT5G04980, AT1G72855, AT5G45440, AT2G32520, LecRK-I.9, AT1G29010, ARI5, AT3G25680,
TIC, AT5G26840, STN7, CPL1, AT3G19690, LCR63, AT3G58660, AT1G51900, AT5G49440, AT5G48790, AT1G21630, AT5G37610, AT1G61095, Cpn60beta2, AT5G22270, AT5G37440, CYP709B1, AT3G13310, KAC1, ANK1, ST2B, AT5G37570, AT2G34340, ABCG11, AT1G28180,
AT4G33640, UGT76B1, AT4G23610, CYC1BAT, NAKR2, AT5G04386, AT3G28490, AT1G25360, AT5G58410, CYP78A5, ICK1, TT16, CYP71B13, AT3G08762, PTI1-4, AT1G20530, ACAT2, AT5G19420, AT2G43371, AT3G09080, AT5G38040, AT1G15620, AT4G11990, AP4.3A, AT1G55915,
NRAMP5, LOG9, AT1G80940, ZCF61, ACLB-1, AT1G13195, GSTF9, AT4G09060, AT4G04370, NF-YB8, AT3G14740, BAT1, AT2G25300, AO, AT3G29797, IAA16, FYPP1, APK, PLA2-BETA, AT5G25550, AT3G59940, AT5G47260, UGT84A1, PPH, AT5G44010,
AT4G02830, MYB72, AT3G28450, AT3G24780, AT5G18090, AT4G39630, AT5G44440, AT4G27840, AT5G20100, ROP2, TRB1, AT4G16660, AT2G32630, AT2G27240, AT1G73200, AT1G26460, VHA-A2, AT1G66000, AT1G18415, ATARCA, AT3G45090, GRIK2, AT2G44581, AOC1, AT4G37190,
TPR10, AT3G45093, PK1B, AT5G64980, AT5G23970, AT4G04190, PP2AA3, iqd21, AT5G56420, AT2G39950, KOM, AT5G17590, MYB39, AT5G55550, ERF7, AT5G05450, emb2386, PTB1, AT5G58400, APK2B, AT5G02580, AT1G03495, AT4G23740, AT1G66800, AT4G05497,
EXPA9, PMT6, RLP4, GLUR2, TUB3, AT1G53380, AT4G02610, AT3G49710, EXO, AT1G35400, AT3G05220, SULTR4;1, AT1G18210, AT1G35170, AT4G24480, PPX2, AT2G43210, MYB121, AT3G63090, scpl40, ALD1, AT3G59510, AT2G04400, MAMI, AT5G38590,
AT2G20723, CEST, LCR82, AT2G25052, APD2, AT5G21030, ABCI8, AT4G02940, YUC5, AT2G28220, AUG4, RHA1B, AT4G09070, AT5G55530, ABCE1, AT2G22905, TUA1, TCP16, Prx37, RPT3, AT1G53250, AT2G23440, PHT4;6, AT3G09050, AT4G07675,
RAB7A, AT4G02180, AT1G57565, AT5G65550, AT4G29780, AT1G11620, AT1G65220, AT1G71900, VEL2, AT3G07120, RP1, DRM3, CAF1b, AT5G66540, AT3G51990, AT1G03660, ECT3, AT4G15620, PDK, OPS, AT4G14104, AT4G01330, WRKY10, ELI3-2, AT2G22070,
AT1G11800, AT5G40855, AT2G34315, AT5G51910, AT3G57900, AT3G10090, RD2, AT1G57580, TMN6, AGL36, AT4G24026, AT3G24830, AT1G26771, AT1G19086, AT5G26848, AT2G04037, AT4G08190, AT4G33920, AT2G31940, EMB3105, AT3G52680, G2484-1, TRM11, AT5G40981, AT3G56570,
NVL, AT4G02871, AT5G43410, AT1G49980, AT3G17740, MGH3, SHOC1, AT3G13840, AT2G28230, AT2G16900, G3Pp1, RGXT2, AT3G24060, AT1G49460, AT5G38840, AT5G55970, IGMT4, RECQ4A, EMB2753, AT1G58265, AT2G25169, AT2G20230, AT1G20750, AT3G05165, MSBP1,
AT1G26300, AT4G30180, AT1G54460, NUDX15, IOS1, PUM23, RHS6, MLO6, GRXS13, AT4G36130, AT1G09480, AT1G65550, AT2G42300, AT3G19240, HB5, AT4G01960, AT2G04495, AT3G16940, MPK10, AT1G27750, JAZ3, DRP4C, AT3G25805, AT5G18510, HB6,
AT5G60840, AT2G05632, SYN2, CDKB2;1, ACS10, AT5G37950, AT3G27400, SMC2, OPT1, AT2G13126, CYCB2;1, DAW1, AT5G44220, AT1G05650, AT1G54730, AT5G61110, AT1G17500, ING1, AT1G79220, CRY1, AT5G28150, DAR4, BZO2H1, AT4G16530, BEE3,
AT1G23510, AT2G16380, TPK1, MTM1, AT2G03690, AT1G33760, AT5G27430, AT2G46000, AT4G18596, AT1G26420, AT3G42160, AT1G62978, ETT, AT3G49630, SAE1A, AT3G11250, AT5G38940, AT1G73440, AT1G80360, JAZ10, AT2G33735, AT5G49870, AT5G55960, YLS7, AT3G27999,
ACD1-LIKE, AT1G34020, AT1G47670, AT3G51057, SR45, AT2G23820, AT5G21090, AT3G17480, AT1G48980, CYP702A1, LECRKA4.1, CYP708A2, SDP1-LIKE, AT2G16630, AT3G10290, AT2G25590, AT5G17070, AT1G20970, CXE16, AT5G42223, AT1G06030, AT5G50760, AT5G45190, AT3G52800, CRK18,
AT5G37150, AT3G09570, AT1G58242, HRS1, AT1G61470, AT3G02700, AT3G58090, TLP2, AT1G07580, NF-YB11, AT1G05090, AT2G47020, AT5G32440, DHS1, ACA7, AT5G42450, PSAK, AT2G05752, AT3G09140, CYP81D2, AT1G25300, AT5G24355, PUB8, AT3G49796, AT1G51405,
AT4G15430, AT1G24440, AAC1, AT5G64640, AT1G64710, AT1G50410, AT2G27950, AT4G37900, AT4G25690, AT1G28720, AT2G42770, AT4G37445, AT1G70450, AT4G19740, AT3G48970, AT1G04890, AT3G16070, AT1G49350, MPK5, ACT8, AT5G53220, EDA8, AT1G30470, IQD6, AT4G18440,
ADL6, ASA2, AT3G42155, AT4G25386, CUTA, AT2G38380, AT3G29375, AT2G24550, AT4G19190, AT5G07710, PDLP3, AT2G39300, AT3G25200, AT1G49700, ADNT1, AT4G19800, AT5G43200, AT3G18680, EDD1, DD46, ATHM2, TPR9, COPT1, MOS1, AT1G47330,
AT2G18220, AT1G08800, KU80, AT1G72530, AT3G63006, APS2, PUM8, AT1G67180, AT2G38370, AT4G09462, AT5G38390, AT3G42630, SPL14, AT1G02740, AT5G02590, GATL3, RUB1, CYP79F1, AT3G04500, DML1, PDE318, AT5G02950, EXO70D1, ARV2, IPT4,
AT1G69330, AT1G77650, AT5G09850, AT3G46470, AT1G06450, CRR3, AT3G25870, AT5G06030, AT1G11362, BBX15, CH1, AT2G31550, AT2G04480, EMB2763, CDC45, AT1G23140, SWEET11, ALDH3F1, PP2-A3, ATE2F2, AT3G14855, AT2G30600, MIR173, IM, TON1A,
XTH4, AT5G01430, AT5G55650, CYP71B20, AT4G33380, LOB, CYP71B28, AT1G74360, AT3G63460, AT1G17310, AT4G21620, AT1G47317, BARD1, AT2G22155, AT5G09975, AT1G36020, MGT7, AT5G02090, AT4G31290, ENODL1, ANT, AT3G12440, MKK2, AT2G41960, ELP6,
AT4G17850, UBL5, CPK21, AT5G04750, AT3G03980, AT1G49200, NMNAT, RALFL15, CPR5, AT5G35660, GPAT9, AT5G37310, AT5G28160, AT5G39600, AT4G15940, AT5G48750, AT1G12010, AT1G78450, AT5G35690, AT5G19120, mtACP3, ENODL6, AT4G29200, AT1G53035, AT4G29490,
AT4G23680, AT1G63205, AT2G23890, AT1G32190, AT3G05160, AT5G03130, AT2G05500, AT2G27505, AT1G61160, VPS2.2, AT4G21170, PRP3, AT1G32020, AT5G23640, AT3G25700, AT2G15980, AT2G14520, AT2G32275, AT5G55370, AT1G66640, AT1G63420, HA1, TPS14, RHA1, MIR447b,
ERF10, LCR17, RALFL7, CVL1, SSP4b, AT2G07170, AT1G36100, AT2G29710, AT3G20790, AT2G35910, AT1G53285, AT5G15740, RMA1, AT3G51660, AT4G06688, AT2G17590, AT3G27140, bZIP7, AT3G50390, AT5G51740, AT2G03780, AT4G31680, scpl25, AT1G24256, MYB73,
AT2G14288, AT2G46640, FUS9, PTAC16, CSLC12, SHV2, AT5G27820, AT5G03100, TUF, SOS3, AT4G25610, CIPK21, ATI2, AT3G10300, AT2G20150, AT4G38060, AT4G01570, SSL4, AT1G57777, ERF38, ECA3, AT4G04340, AT5G39493, AT2G23230, AT5G16160,
AT2G35850, AT3G59650, AT4G30770, AT2G16535, PGLCT, AT5G06430, MKK10, AT5G05570, AT3G03370, TCP5, AT5G11940, RAC2, AT2G30115, AT4G10290, AT5G20740, AT4G37250, AT4G22740, GA2OX6, AT2G04860, AT1G72430, DDB1A, AT1G73560, PLT1, AT2G14000, IPT8,
AT5G59540, CDKD1;3, LTP6, NIP1, RTNLB3, HSFA8, HEMA1, AT1G43140, AT4G15040, AT2G41920, AT4G00975, AT3G45690, AGC2-1, AT1G51370, AT1G64580, AT4G21780, AT2G37750, AT1G35350, AT1G13380, ATSLY1, AT5G17540, AT5G23540, AT3G50940, AT5G47730, ABCB16,
AT4G23330, AT5G13210, AT2G24690, SLT1, KIPK, MEF29, AT1G24060, XTH24, AT4G00005, AT5G51812, XTH13, AT2G36780, AT5G56075, NCED2, AT5G11416, AT3G25080, CXE5, CRR7, AT4G08790, AT4G07524, GRF5, AT5G26731, AT2G44920, AT1G77960, AT2G01818,
AT5G52380, AT1G42960, AT4G09340, AT5G62240, AT4G05620, LUG, XTH28, CYP82C3, ENGase85B, SIS3, GRXS17, AT5G25940, RING, PGN, AT1G35183, AT3G24513, AT5G66815, RGE1, AT1G66930, AT2G13290, AT3G29255, AT3G43840, GLA1, LEJ2, AT1G32860,
AT4G23515, AT5G46040, AT1G55210, AT2G01810, ATMAP65-6, GSNAP, AT3G07070, AT5G24740, AT1G79480, HSFA6B, AT2G40760, AT2G05330, P4H5, AT5G38930, AT5G22540, AT3G10610, AT4G13780, AT1G24300, FVE, AT2G23093, AT5G57120, AT4G32295, DXPS3, AT1G58060, AT5G64600,
AT5G08250, GATA27, AT5G40640, NIR1, AT4G31510, UGP3, AT5G45350, DA1, AT3G26511, WRI1, AGP10, AT3G03080, BSK11, LARP1a, AT1G59960, FBS4, AT3G17350, AT4G18692, AT4G36600, AT5G57500, AT3G24612, AT5G46200, AT1G49260, MIR169n, AT3G52561,
AT1G74790, AT2G31700, SEP2, CRP4, ESE3, QWRF2, AT5G46710, AT1G75650, AT4G36960, AT2G43490, AT1G68680, AT1G12930, AT2G10014, AT3G16060, VDAC3, AT3G57460, AT4G19430, SCRL26, LIL3:1, AT3G15940, AT3G15548, AT1G56230, AT5G08390, AT2G16860, ROPGEF2,
AT1G79020, REV3, AT3G18952, UMAMIT32, AT5G43455, CHR23, AT3G21940, RIK, AT3G61400, AT2G05410, AT5G61170, AT1G17830, MRN1, RIN2, AT5G53420, AT1G53282, RCI2B, AT5G10190, AT5G22580, AT2G03955, AT2G20620, SNOR30, GSR2, AT5G14330, AT4G32950,
AT1G47265, LCR29, AT5G39220, AT1G05290, SECA2, AT4G15975, AT2G06002, AT3G53940, AT5G08310, AT3G06180, E13L3, AT4G27280, CYP94C1, STY8, AT3G17230, AT5G39645, NRPE7, SPT42, AT3G55140, AT4G32080, BRK1, ILR3, SDP6, AT3G02880, AT5G55320,
AT5G28919, AT4G37110, AT4G26180, AT2G46787, MYB107, MYB57, AT3G42560, AT4G10510, AT5G14730, AT3G17250, AT1G32670, AT3G14360, AT2G02400, AT5G66270, AT3G16230, AT3G46110, AT4G05400, HMA3, NUDT18, AT1G34419, AT2G21840, AT4G05475, AT1G65484, SFR6, NPGR1
